Organism: Homo sapiens
Source: Harmonizome
SNP-phenotype associations curated by ClinVar users from various sources

MYBPC1 (Distal arthrogryposis type 1B)
C1S (Complement 1s deficiency)
JUP (Naxos disease)
ITGA7 (Muscular dystrophy, congenital, due to ITGA7 deficiency)
FANCF (Fanconi anemia, complementation group F)
AMER1 (Osteopathia striata with cranial sclerosis)
CORO1A (Immunodeficiency 8)
SCNN1G (Bronchiectasis with or without elevated sweat chloride 3)
AGA (Aspartylglucosaminuria, finnish type)
BTK (X-linked agammaglobulinemia with growth hormone deficiency)
SCN2B (Atrial fibrillation, familial, 14)
SERPINC1 (Antithrombin III deficiency; An inherited blood coagulation disease characterized by the tendency to form clots in the veins. (Human Disease Ontology, DOID_3755))
STXBP2 (Hemophagocytic lymphohistiocytosis, familial, 5)
CC2D2A, CEP41 (Joubert syndrome 9/15, digenic)
COL17A1, ITGB4, LAMA3, LAMB3, LAMC2 (Adult junctional epidermolysis bullosa)
SCN5A (Long QT syndrome 3)
KIF1A (Mental retardation, autosomal dominant 9)
CIITA (Bare lymphocyte syndrome type 2, complementation group A)
SYN1 (Epilepsy, X-linked, with variable learning disabilities and behavior disorders)
COL7A1 (Dominant dystrophic epidermolysis bullosa with absence of skin)
CUL3, KLHL3 (Pseudohypoaldosteronism, type 2; Pseudohypoaldosteronism type 2 (PHA2) is a rare inherited form of hypertension characterized by hyperkalemia, hyperchloremic metabolic acidosis, normal or elevated aldosterone, low renin, and normal renal function. (Orphanet Rare Disease Ontology, Orphanet_757))
LAMA3, LAMB3, LAMC2 (Junctional epidermolysis bullosa gravis of Herlitz)
RAF1 (Cardiomyopathy, dilated, 1nn)
KIF2A (Cortical dysplasia, complex, with other brain malformations 3)
CLIC5 (Deafness, autosomal recessive 103)
CC2D2A, CEP290, TMEM67 (Meckel-Gruber syndrome; An autosomal recessive disease that is characterized by renal cystic dysplasia, occipital encephalocele, polydactyly (post axial), hepatic developmental defects, and pulmonary hypoplasia caused by dysfunction of primary cilia (ciliopathy) during early embryogenesis. (Human Disease Ontology, DOID_0050778))
CLCN7 (Osteopetrosis autosomal recessive 4)
COLEC11 (Carnevale syndrome)
ACTA2 (Aortic aneurysm, familial thoracic 6)
PLK4 (Microcephaly and chorioretinopathy, autosomal recessive, 2)

Collection: ClinVar Gene-Phenotype Associations
